Fibrosing mediastinitis
Homo sapiens, Enrichr library Rare Diseases AutoRIF Gene Lists

Set type: genes associated with a disease
Resource: https://amp.pharm.mssm.edu/geneshot/

Genes (28):
AIP, ATM, BAD, BCR, BOLL, CAD, CAST, CHAD, COIL, CRP, FES, GDA, HLA-A, HLA-B, HLA-DQB1, HP, INHA, KARS1, KY, MAL, MIF, MUSK, NODAL, PAH, POLI,
POMC, REN, SRI
